STAT3-18555785-MESC-MOUSE
Mus musculus (genes given as human orthologs), Harmonizome dataset ChEA Transcription Factor Binding Site Profiles

Study: PMID:18555785
Set type: transcription factor binding site profile
Association: gene-transcription factor binding site profile associations from low-throughput or high-throughput transcription factor functional studies
Measurement: association by data aggregation

Genes (1775):
MIR145, FKBP5, PITPNC1, GALNT17, IMMP2L, PTPN13, NRG1, ARMH1, ARL5C, SLC38A9, HGD, ADCK2, LRCH1, PIP4K2C, FANK1, OTUD7A, SNX11, FARP1, PHTF2, ARSA, CD93, LMNB1, OTUD3, EGLN3, PON1,
MACROH2A2, GIT1, ELOF1, PDGFC, STAT1, UTRN, PABPC1, SORCS3, SLC45A4, FBXL5, CEP78, PRDM1, POR, CRTC1, SEMA7A, CHRM4, MIR802, STAT4, GAS1, SCD5, STK39, KLF9, FBXO15, GMIP, UBE2D2,
BCAT1, ETV5, C4orf51, FRK, ABLIM2, SFMBT2, FXYD4, HSPA1L, AEBP2, RRP8, TPRG1, NRF1, PTPRH, PDZRN3, AGR3, STX11, MTA2, SLC26A8, PRDM14, ACTL6B, WDR1, RBM18, POU4F1, RPH3AL, SP7,
SNORA21, KLF3, UMODL1, SIRT7, AJUBA, SCARB1, CNNM4, EIF2B3, PCDH15, INTS13, ST6GAL2, ZFP90, SLC1A4, CUX2, ELP6, ATIC, ACVRL1, DDHD1, LMAN1, LCOR, CIT, PPP2R2C, YES1, MTREX, CNOT6,
MIR190A, MEIS2, CDH18, RPGRIP1L, CBR3, FLOT2, FMN1, SLC10A6, PVT1, CDK18, PPP4R3A, SUSD2, WASF2, NDST1, SNAPC1, P2RX4, TMEM38B, SRSF6, MYL10, MAN1A1, POP4, SULF2, BICD2, AKAP1, APOBEC4,
HLX, LOC101929469, TIMCC, MROH8, VPS28, CDC42BPG, NR1D2, ABTB1, SEC63, NDUFS4, MIR23B, KIF1B, COBL, IGBP1, SCRT2, SDHC, TXN, MLLT3, SRRM2, USP9X, SERTAD3, SRP68, WWP2, BCAS1, BCL2L14,
SLC6A6, RPL11, PCYT1A, AGAP3, SPEG, INPP5D, CCNK, KIF26A, TIAM1, FAM76B, ACY1, SLC38A6, TXN2, DHRS7, UBE2O, NOPCHAP1, EZH2, CLEC14A, SNTG2, CNEP1R1, TMPO, VWC2, CRYGS, MALAT1, IFNG,
CYP51A1, CFAP418, IRX6, CSAD, CSRNP2, RBM17, GFPT2, ATP1B2, CYB5B, PTPRT, SLC25A26, GARIN2, SDC3, COQ8A, ANKMY2, CLCNKB, ELL3, ZFR, ARHGAP27, TBCC, BPHL, LDB1, IGFBP3, CBFA2T3, MIR15A,
ARHGEF39, SCN5A, TRIM24, LARGE1, PKN2, ANKRD33, CCN2, ATP1A1, MYOF, SOCS3, SLC45A2, NR1H5P, PEDS1, PAQR8, YKT6, MAPT, PIM3, HCRTR1, SOX4, AKT2, LPIN2, PTCHD4, HHAT, NT5M, FPGT,
ABL1, MYO5C, KIF21B, B3GLCT, DNAH2, PEX19, OLIG1, RTN4IP1, TMEM115, ANXA3, OPN5, MYO10, CXXC5, SLC1A7, EPHA2, IGSF10, RTN4, DMD, CBLN4, SMAP1, DAAM1, RPL14, MIR149, COPE, CHST2,
CREB3L2, TMEFF1, NAA30, CHAT, OR1M1, EFNA2, EEA1, WDR41, UMPS, NTRK3, CDYL, NOTCH1, CYTH4, TNS1, ELOVL5, ABCC5, DEGS2, GABRR1, SPAG4, SDC4, HELB, FAM174B, L1TD1, PTGR2, ZNF235,
GLIS2, ZNF280D, ING1, CASP12, ESRP2, PRKCE, MMP20, NPL, ATP6V0E1, CCDC7, XTBD1, UFM1, SIK3, SLC26A9, TPPP3, MCF2L, PHC3, CELF2, TLCD5, LYRM7, C5orf15, ZDHHC6, RBX1, UXS1, RPS6KA1,
PAWR, TRIM60, PABPC4L, SLC22A23, LEMD2, HMG20A, ODC1, GLG1, CCDC144BP, EFR3B, COL13A1, PALM2AKAP2, IGFL3, ID4, GSTA3, BICDL1, TRPS1, NXPH1, REL, MRPS12, CAMK1D, COL4A6, PHF21A, AHDC1, NUDT12,
OXSR1, ARAP2, NFKB1, PALS2, ADGRF3, MEGF11, CLEC2L, ADGRV1, CSNK1A1, TFAP2A, CD2AP, WDR18, L3MBTL1, MAPK9, IPO5, CASP3, PKD1L2, SFXN1, CDH8, TWF1, ESR2, KITLG, SALL1, HK2, PRKAR1B,
PIEZO1, PSMD12, SMIM17, COPS7A, ALS2CL, SEL1L3, TPTE, PNKD, RYBP, CRELD2, SLK, TEAD4, DENND4A, ATG2B, ZNF665, GALM, SLC15A4, RALGAPB, OLFML3, RBPJ, TFF3, ZNF280B, RBFOX2, ESRRB, MAD1L1,
SF3B1, NUDT21, SMAD6, LRRC66, PKHD1, MIR33A, ARHGAP32, CHSY1, TMEM201, IGSF3, NWD1, EIF3H, UHRF1, SPOPL, PKP4, RIMS3, UBR2, NRP2, AGPAT3, SUGCT, LAMP3, RABGAP1L, KLF2, GINS3, LACC1,
PIGL, GSTT2, GNG13, B4GALT6, MSL3B, LHPP, DNAAF2, ARMC1, MFF, EBF3, CAMTA1, LAMC1, DUSP12, PFKP, DACH1, CHIT1, IGFBPL1, PDLIM7, XRRA1, GOLGA5, PWWP2A, ATG2A, PHYHIPL, HNRNPA2B1, PURA,
ADCY7, NUDCD3, FHOD3, ZNF827, ARID4A, CECR2, ALKBH5, CHAF1B, MSI2, SSX2IP, EBF1, TMEM98, TMEM108, RPS24, HPCAL1, TFR2, PAICS, COA8, EPYC, PARP6, RIPK2, RXFP2, DIO2, INTS10, HSPA8,
MYL2, WWC1, GNB1, BLNK, PCDH18, MTPN, TPR, DOP1B, CA2, HELLS, NTM, MTDH, DDX42, JCAD, CYTL1, MFAP5, PSEN1, FA2H, ATP1B1, TRAK1, PRSS23, IVNS1ABP, SOHLH2, NEAT1, KIF5B,
DOCK4, CEMIP2, USP27X, ADAMDEC1, NAA20, HAS2-AS1, DNAH5, XKR8, CPSF4L, ANKRD11, DOK5, EYA1, CDC34, TYRP1, ZFPM1, EFEMP2, UBL3, HAP1, HP1BP3, C4orf33, DCT, POU4F2, FERD3L, CREB3L3, UBE3A,
GABRP, ARHGAP29, GTF3C3, RIT1, PRDM9, GDF15, CD8A, DEPDC1, UCK2, MPL, C10orf90, SERINC2, TRIP11, RNF220, ELMO1, AQP9, DLGAP1, KHDRBS3, BEND4, WDR12, CHRNB1, ANP32E, FANCL, CDKN1A, TENM2,
PML, PIM1, STX16, TMEM144, HPS3, DDX20, RNF38, FZD8, CSNK1E, CBY2, CSF3R, ACVR1, DRG2, RYK, RPS13, TMEM131, HS6ST1, SLITRK5, NMI, CPXM2, ZNF226, GLRX3, SEMA3D, CDC6, NBEAL1,
ZBTB10, EYA2, RPS26, RAB27A, ELAVL4, CGGBP1, ZKSCAN2, LOC285423, ANGPTL1, UBE2U, HACE1, MPV17L, AKAP6, ARL4A, GOT1, TRH, SH3BP1, NFYB, CNTNAP2, CD9, ZC3H11A, HCN4, JRK, ZWINT, CATSPERG,
MRPS33, LMX1A, SLC38A3, PHC1, THRA, ADGRA3, TMCO5A, PLEKHG1, SIPA1L3, IFT81, SUPT3H, MED23, ADH1A, PDCD6IP, NDUFS1, ETV6, KLHL8, SUSD6, KIF3A, RASGRP4, TMPRSS12, SYT9, NCLN, EPHA4, EIF1B,
NIPSNAP3B, IRX5, SLC39A8, S1PR2, EFCAB10, GPR3, ATP8A2, NLGN1, LILRB3, EPOP, MYRF, PNPT1, MRPL45, SSBP2, HAAO, UTP15, GATA2, CHORDC1, PGAP2, CKAP4, THAP1, WNT5A, FAM110B, MREG, SLC35G2,
CMIP, FOXD2, GBX2, SLC35F4, ETL4, LRRC30, ABCG4, CWC22, GNPDA1, QRICH1, GGT6, PRMT8, APCDD1, CYB561, CFAP95, SYT6, SLC25A12, MAP1S, SMYD1, TRIM2, HLA-A, CBX5, C6orf120, ORC4, C2orf42,
DLG2, GCNT2, NEBL, CBR4, RAB14, DIRAS2, TRIP12, TNFAIP8, WFDC3, SLC9A4, MAPK14, ATP10A, ZFHX3, MED8, KCNH8, JAZF1, DDX24, YAP1, DDX60, SLC35B4, NEFL, ARL13B, RHBG, FAAH, BMF,
PRORSD1P, DYRK1A, MAST4, SF3B5, EPHA7, CPNE8, ETFBKMT, NDUFAF5, RND3, FEM1B, KRT14, BCL2L11, WASF1, SMARCD3, PLEKHS1, B3GNT7, RHBDD2, LIFR, HAS3, ARHGEF2, GLP1R, IFIT1, MTTP, PLCXD1, NFXL1,
LSM6, CNN2, DSTN, HNRNPLL, PGS1, NACC2, CRYBG2, DRAM2, MTA3, ALG14, BBS9, KRT16, UBE2G1, SNTB2, ZNF217, EXTL1, LRP1B, HIBCH, LDLR, XXYLT1, OR6X1, IER2, MICALL2, PSMD2, RHOG,
INSYN2A, RBBP6, SNX10, FRY, POU5F1, DMRT1, DPYS, RGL1, SLC20A2, CSRP1, RAP2A, DST, GPC6, SOX2, PAK2, HMCES, DLGAP3, RELN, IRGM, CRADD, ATP2A3, PGF, SOX1, CNR1, TAMALIN,
DNAJB11, HAUS1, SMYD3, ITGA6, LZIC, C3orf80, TRDN, ZNF236, SLF2, SLC2A3, TRIR, RAB3GAP2, CASTOR2, E2F7, NCK2, PDYN, TTLL8, RFNG, AVPI1, PCBP1, TMPRSS11F, RFLNA, ABI1, SCAMP5, ORM1,
LRRC9, PRELID2, POU3F1, SPMIP10, WASF3, GABBR2, EIF4ENIF1, RCC2, HPGD, FOXO3, DLC1, AUTS2, C1R, ZFAND3, AGO4, PLXNA1, PDK4, LECT2, ORAI1, AKR7A2, GABRD, SLC9A9, STMN4, NPPC, TMED1,
EPB41L3, TEX44, DENND6B, MAEL, RUSC2, IGLL1, NDUFAF1, MALSU1, ZNF443, GALE, LRP12, VPS8, HTR2A, ZFP36L1, SLX4, MBNL3, IFI27L1, ZNF281, GRIK3, MYLK3, KSR1, SPACA7, STK38, STYXL2, HNRNPA3,
ZMAT4, TMEM209, SH3TC1, IL1A, TRMT9B, MYH9, TNFRSF17, EYA3, SACK1H, RAPGEF4, CTNND2, SGSH, RPAIN, CBLN1, CMAS, HROB, DRGX, PDZRN4, GPRC5D, NDFIP1, RNF157, DSCAML1, ZNF729, NDUFV2, QKI,
DHCR24, P4HA3, C2CD4B, TMT1A, MMS22L, SFXN5, NUDT3, RIPOR3, UBFD1, CRISPLD2, CHN2, DYNC2LI1, OSR1, MMD2, NFIB, OSTF1, MYO16, ARL6IP5, CCDC88A, MMP21, CCL17, FEZ2, RAB6B, GADD45G, PARD3B,
TIMP3, TAF11, SEC61A1, IMPACT, TSHZ1, MTR, SRRM4, SLC9A3, CEP15, DAP, PIK3C3, TDRP, METAP1, SGSM2, RAB3IL1, FOXR1, BLVRA, SV2C, ARL5A, ANXA10, TCP11, PBX1, EGR4, ADCY1, CALCOCO1,
TNS3, RTKN2, CABP1, MAP4K3, MYRFL, SYNPO, GPR101, GNL2, GLUL, BAD, SINHCAF, CTNND1, PRIM1, RHOQ, SKOR2, AJAP1, NMUR1, S100A16, PROK2, SOCS2, IGF2BP1, RAI1, PDPR, GALNTL6, HIP1R,
SLC25A16, TMEM215, OFCC1, GAP43, OLIG2, TTC21A, MAPK13, TRIM33, GOSR2, TFAM, OR52B2, RPAP3, HSPB1, SLC14A2, SYNDIG1, MATN4, TENM4, CHRDL2, CEP250, YTHDF1, CYP7B1, SCUBE3, LRRN3, DUSP5, CFAP263,
XKR7, NFKBIZ, PLD1, DIAPH1, CGA, CRTAC1, FBXO16, MIR218-2, PCDH1, SMAD7, TCIM, AIRIM, TBC1D13, NEUROD4, FSHR, MBL2, LTK, GATA6, TUBA1A, TOX3, CXCR5, NARS2, TREML1, LOC101928761, SPRYD4,
USF3, STMN1, ORC6, CCNL1, ST3GAL4, DSG2, VEGFC, PATZ1, CDK19, PIK3R1, EML5, UBALD2, UBE3B, VRK3, CERS6, MRPS28, EFL1, THSD7A, MED4, SRP9, FMNL2, SLC8A1, ZHX2, PYM1, ATP2A1,
TXNDC8, RBM47, MAPKAPK3, MYL6, HYI, ODAD4, CLEC12B, CTIF, COX7A2L, FXN, IFT22, CUTA, HOOK2, FBXO11, BRINP2, ACADM, ITPRID1, CAST, EDNRB, ENO2, DDX39A, INA, MIR30B, ZNF616, EGF,
HEG1, HAUS8, LAMC2, COX7C, RASSF3, CCDC60, PDE4D, CABP7, ATXN3, TP53I13, NDUFA8, FUT9, SLCO3A1, CYP4B1, SKA1, GALNS, KYNU, SRPK1, SCN8A, POLR2M, VWF, GSG1L, OPLAH, LRIG3, HSPA12B,
SYT13, GTF3C5, PRR5, KLHL6, KCNU1, IL7, SPECC1L, CDH3, GDAP1, AP5B1, CCN6, FAM43A, RNF34, GLIS3, CTCF, GBGT1, CSNK2A1, MACF1, LRMDA, EDA2R, CCDC6, TSGA10, FOXO1, GZMH, OXSM,
AGTR1, KLHL27, TPD52, CAMSAP2, IGF2BP3, EPSTI1, STARD3NL, RTL9, PIPOX, PLSCR1, METTL21A, CDKL4, TCTN1, PDS5A, GOT2, SHROOM3, SARAF, ZFAND1, RBP7, ZC3H12A, CNTN3, ACTRT2, NUP42, CNPY1, GBP4,
TBX20, NHSL3, A2M, RAN, DPPA2, DLX2, ATP13A2, SLC6A7, COX6C, TLE3, GAST, LDHB, TSPYL3, TIPE3, TBCEL, PCDHGC5, TMEM135, RPS15A, ADAM7, UBE2L6, MROH7, KLHL25, GRP, KCNJ12, TSLIG1,
CST7, CASP9, EIF5A, PALMD, DYNLT1, LAPTM4A, KLHL31, POLR2F, PTPRS, NUP153, DNAI3, C1D, NMUR2, ITSN2, PPRC1, IL33, GJA8, USP38, GPRC5A, KNG1, EPX, WNT5B, CRYBA1, DMRTA1, CCSER1,
GPM6A, B4GALNT3, TRIM62, NGFR, PMVK, NEK2, MYADM, KCTD17, TBX3, HSPA9, SLC25A36, HUS1B, SLC75A1, METTL4, PAX2, TRAF3IP2, KLF12, KIRREL1, OR2B2, DCTN6, NUDC, SPRED2, FAM50B, HS3ST2, SERPINE1,
COL22A1, CDK15, H2AC6, PSMD7, UCHL1, CLIC4, TUBA1C, CES4A, GLRA3, PLPP3, JADE3, NAPRT, PPP1R9A, SENP2, SLC44A5, QTGAL, SGPP1, BNIP2, RMI2, EIF1, GNA14, NEUROG1, PLEKHG6, ST3GAL3, TMPRSS13,
GPR26, TECRL, AMZ2, LY86, CCDC177, OR4M1, FAR1, BCHE, UBA7, ADGRL1, IL27RA, BLOC1S5, ARHGEF28, PAN3, CNNM1, KRCC1, GPR139, VAPB, DAD1, AMN1, NPEPPS, ZSCAN20, MB21D2, LMO7, FOXG1,
SLC4A3, RBM19, GLCE, H3-3A, FNBP1L, EXT1, NAGPA, YLPM1, DYNC1LI1, STK11, TOX, CDK6, RPS16, UBE2H, ENAH, CASS4, AKAP13, FAM181B, PAX5, TTC9, IGDCC3, PSAPL1, ANKRD55, ATF6, MYCN,
KCNH1, NXN, BEGAIN, SLC52A1, TBL1XR1, PLEKHF2, MTMR12, COL14A1, ATP8B4, ARFGEF3, OPRD1, OR2Z1, GDF11, AGPAT4, JARID2, ZNF676, ASNS, GOLPH3L, PATJ, OLFM1, TET1, RNF135, NUDT4, ALX4, ZNF780A,
HHIP, NFU1, SPMAP2L, DDX56, PCDHGA9, MIR500A, RPL38, RIC8B, TIMM10B, MOB3A, HUS1, RSPH1, ZBTB38, PLEKHO2, XPO6, AAMP, DMRTA2, PKD1, UBC, PLRG1, FLT3, ZNF740, NOS1, SLC35F6, CSTF3,
CCDC138, DNAAF5, ACBD3, CDK12, STX2, CD86, KLF4, FASN, NAPEPLD, A4GALT, KLHL28, ABLIM1, CACNA1A, SAP30L, AIF1, CIMIP1, SGMS1, CDC73, YY1, DNAJC19, DHX32, THRB, RBIS, TRIM8, TCL1A,
ATF7IP, ADAM9, MAP3K13, SNX16, GPD1L, KRAS, PCSK1, EHF, MYO3B, EXO5, TBC1D15, LTBP4, ZMYND8, CAMKMT, CAND2, PCDH9, MYO9B, SLC39A10, ZAN, GADL1, ARID5B, PTPN11, PIK3R5, AP5Z1, PPP1R1A,
TERF2IP, TMX1, MRPL58, TP53, GXYLT1, KIF26B, PTPA, CREB3, SPIC, CHKA, RBBP8, EMP1, DECR2, GRIA3, CSNK2A2, TRIM71, PRDM8, DUSP6, EPB41L4A, BIRC5, SMARCAD1, ZNF346, PFKL, GRIN2A, PPP1R12C,
ADGRL2, ABTB3, DNTTIP1, PLCL2, ATP5MC1, KDM2B, OAT, MBNL2, SPTBN4, HJV, URB2, YIF1B, MAIP1, TNFAIP6, MUC20, NME2, FHAD1, ITGB4, MPHOSPH9, RETREG1, MYC, RBM34, XBP1, GATB, CDH2,
CROT, ARID1A, XPO1, ARMC10, ADAMTSL1, SNRPC, STYXL1, TECPR2, PRRC2B, MIR155, CNOT4, MARK1, WNT4, MMP23B, MMP28, IGF1, MR1, C21orf91, CSMD1, CITED2, ELK3, FOXD3, HIPK4, BCDIN3D, BLTP1,
REEP3, TTLL6, PEX5L, GPRC5B, KAT6A, G2E3, USP7, HS3ST3B1, TNIP2, SEC23IP, MAML2, PRAME, SH3PXD2A, NF2, SGK1, HLA-DRB5, FAM217A, LYRM1, RPTOR, GRB10, RNLS, MMS19, CXCR1, UBR5, CAMK1G,
DYM, EMID1, ATP23, BRD7, GPBAR1, SEC61G, DHX35, TMEM106A, CLRN1, CARD10, NINJ2, RPN2, ZNF274, LIMK2, DSC3, RRP12, RPRD1A, ACP3, SERINC3, POPDC2, KY, ERCC4, ARAP3, SHCBP1, C1QTNF1,
LGI1, BRD1, TTC8, NHLH2, MCTP1, KCNK12, FGF9, CRIM1, ERMARD, DNAJC11, HSPA1B, TAC4, VDAC3, NID2, TOMM20L, SFR1, YJU2B, FBRSL1, HORMAD1, SOCS7, RTF2, U2SURP, SERAC1, NCOA3, ARFIP1,
BTF3L4, C11orf24, SMG7, TBCA, NDUFA10, DPPA3, ASS1, ROBO1, SKAP2, PLPP1, SLC7A1, TSHZ3, SLC25A13, NKX2-5, PYGM, NUBPL, RBMS3, AMPD3, ARHGEF10L, EIF2B5, ST6GAL1, LSM14A, AFMID, NBR1, HERC1,
ID2, VAMP1, RGMA, CIPC, PADI3, GET3, PNMA5, HDAC4, OLFM4, NCAM2, CNTN6, GPR19, RMDN1, MACROH2A1, BCL7A, CALHM2, EPB41L2, TCF4, CCDC150, SLC16A7, CPNE2, FOXJ2, FHDC1, FBXO21, MDM4,
HSDL2, FCHO1, KIDINS220, GALNT9, KLF6, FOXP4, NDUFAF4, RAI14, PBXIP1, NKX6-1, CCDC68, EPAS1, UPP1, ELN, SLC10A2, FAM124B, BRINP3, CHST7, FYB1, MIR183, NUFIP2, TFG, LPP, CCDC22, LAPTM4B,
ZMIZ1, TICAM2, ZNF638, SEC23A, FBL, IGSF21, SLC38A12, WIPI2, SESN3, UGGT2, FBXO34, DISP3, COQ3, POP5, CELF4, PEBP1, NKX6-3, CARTPT, ARHGAP6, CLHC1, GNAT2, PRDM16, MGAT4C, TPO, CD14,
LGALS12, C2CD3, RANBP2, PTPN3, LMX1B, NIPSNAP1, OXR1, TTC39B, PAX7, MED14, SERPINA11, RBMX, RTEL1, FAM47A, LDB2, LIPG, MZB1, CHRNB4, PARP8, DENND5B, MIR204, LRRC8C, GOLGA7, C8orf48, ESM1,
TET2, CPLANE1, CHCT1, ZNF266, TRERF1, TMEM235, RAB3C, ADAMTSL5, FLRT3, CSTF1, SST, PCMTD1, CLP1, FAM8A1, DNMBP, MEIS1, OSM, ELOVL4, IRX3, STK17B, TMEM114, NAMPT, SHCBP1L, PAPPA, NQO1,
CCIN, GABRA5, POLI, NNT, PLEC, TCF7L2, FOXK1, STAT3, HADH, SGCD, CHD2, OIT3, ARHGEF12, RPS29, SHB, TBC1D1, AFG3L2, WAC, DDC, HAPSTR1, KIF14, TARBP2, SIN3B, PDZD9, ZBTB24,
SRSF3, BCKDHB, ANKRD12, CILK1, TRPV2, CRABP1, BFAR, NAT1, CYRIB, SLITRK6, DNAJB12, PDGFB, TMPRSS3, GCC2, ARK2C, SMAD2, ADAMTS16, TRIM56, CD83, COX5B, RAF1, MED18, ANLN, ZFAND2A, ANGEL1,
SLF1, KLHL11, MIR205, SAMD4A, PPARD, SPRING1, CDKAL1, MAP3K14, NGF, HERPUD2, MKRN1, RRS1, MAPK10, BCCIP, ARHGAP15, FRMD8, TLX1, SLC2A2, RAPGEF1, MGST2, RREB1, PTPRE, BANK1, PHKB, WDR27,
CORO1A, TMEM40, NIPAL4, ALDH1B1, VTN, RBM14, ZMIZ2, KIAA0040, PRKAA2, PKNOX2, L3MBTL3, BMP2K, MYB, ZNF512, ARHGAP45, TRAPPC5, ATG14, PDE9A, NXPE2, NECTIN1, BTBD9, FBXL17, HOXC12, MRGPRX1, MITF,
TGFB3, CLMP, TNFSF8, PPM1L, SCN3B, FICD, TERF1, NR5A2, ADAM11, TKFC, PPM1H, SPESP1, ZFR2, INTU, ESYT3, NFAT5, NMNAT2, BARX1, SPRY4, COL24A1, SLCO2A1, CENPV, KTN1, TAOK3, CCNDBP1
